# Regulation of Actin Polymerization or Depolymerization (GO:0008064)

Organism: Homo sapiens
Source: Enrichr library GO Biological Process 2026
Set type: genes annotated to a Gene Ontology biological process
Resource: http://www.geneontology.org/

Genes (30):
ABITRAM ADD1 ADD2 ADD3 ARHGAP18 ARHGAP28 ARHGAP35 ARHGAP40 BRK1 COTL1 CXCL12 DAAM2 ESAM FCHSD1 FCHSD2 GBA2 HAX1 HCLS1 LATS1 NAA80 PAK3 PFN1 PFN2 PFN3 PLEKHG2
RASA1 SH3BP1 TMSB4Y WAS WDR1
